Organism: Sus scrofa
Source: Gene Ontology annotations
Aspect: molecular function
Evidence codes: IBA biological aspect of ancestor; IEA electronic annotation

Genes annotated directly (3):
- PIGG (phosphatidylinositol glycan anchor biosynthesis class G): enables, IEA
- PIGN (phosphatidylinositol glycan anchor biosynthesis class N): enables, IEA; IBA
- PIGO (phosphatidylinositol glycan anchor biosynthesis class O): enables, IEA; IBA

GO term: mannose-ethanolamine phosphotransferase activity
Catalysis of the transfer of ethanolamine phosphate to a mannose residue in the GPI lipid precursor.
Identifier: GO:0051377
Synonyms: addition of ethanolamine phosphate to mannose of GPI precursor; EtN-P transferase activity
Parent terms: is a phosphotransferase activity, for other substituted phosphate groups
